CCDC169-SOHLH2 (CCDC169-SOHLH2 readthrough)
Homo sapiens, ChEA3 tissue library, pancreas

Content: genes co-expressed with the factor in samples of this tissue

Co-expressed genes (300):
YME1L1P1 RP11-408E5.4 RP11-386B1.1 RPL36P20 MRPS16P1 RP11-472G23.3 IGHVII-30-1 AC000077.2 DKKL1P1 RPL30P6 PABPC1P6 RP11-184B22.2 PABPC1P13 BRAFP1 RP11-533F5.2 HLA-DPA2 RP11-193I22.2 FRG2IP AKR1C8 RPL23AP93 OTOP1 RPS17P11 ATP6V0E1P1 CH17-164J11.1 RP11-18M17.1
RPS20P15 FDPSP5 AC004159.1 RP11-477E3.2 KRT8P34 AC013399.3 RP11-1166P10.6 HPR AIFM1P1 ATF4P3 RP11-215A19.2 CCNT2P1 AC011933.2 WDR95P TIMM9P2 HIPK4 CDRT15P10 CBX3P3 MIX23P2 SLC39A12 OR13A1 CH17-248H7.3 FDPSP1 FOXE3 RP11-574K11.27
C2orf69P2 RP11-577N1.2 HMGB3P4 SMARCE1P1 TGM6 SMPD4P2 RPL7P52 OR4A49P RP11-104G3.7 M1AP YBX1P5 CTC-459F4.7 RP11-119D9.4 CTD-2384B9.1 AK3P3 RPS6P12 KHDC1L RP11-731C17.1 RP11-301M17.1 RCC2P7 RP11-1084J3.3 UBE2CP2 RPL35AP32 AC012065.5 SNRPCP9
HMGN2P15 RP11-314A15.2 RP11-275F13.3 SDR42E2 HSP90AA5P COX20P2 ZNF726 RP11-1365D11.1 PYY2 RP11-411B10.4 RP11-152F13.10 FDPSP8 TVP23CP1 MARK2P9 CCDC196 APOOP5 YIPF7 RP11-257K9.8 RPS21P1 CASQ1 RP5-862P8.3 ALG1L15P IGLV7-46 ZNF816-ZNF321P RP11-545M17.2
AC009517.2 TRIM26BP NIPA2P4 CATSPERE ENDOU E2F6P3 CLUL1 LRRC37A13P RP11-90D4.4 RP11-409K15.1 CASP12 NPM1P37 AOX3P RPSAP9 DUTP1 CAP2P1 RAB6C-AS1 RP11-479F13.1 RP11-307F22.2 RP11-19N8.2 AC009948.7 MYL6P1 DCLRE1CP1 ACTG1P1 WFIKKN2
CPB2 RPS15AP36 OR2A4 RAC1P7 GPR32 NRBF2P3 RP11-106D4.3 RP11-397P13.6 RP11-215P8.1 MTCO2P19 RP11-262H14.11 RP11-50D9.4 OR1J1 LCN1 CTD-2349B8.1 RPS3AP53 RP11-54D18.2 RP1-22N22.1 SSX5 SUMO2P19 RP1-15D7.1 AMD1P3 PIWIL2 NPM1P47 HCAR3
HLA-DPB2 IQCC KRT8P15 RP11-182I10.2 SLC35D3 AC023491.2 AL772307.1 AC005795.1 CH17-184J24.1 PCDHA7 P2RX2 KCNK7 AC145141.1 KRT8P10 ZDHHC22 CSNK1G2P1 ALG1L12P FDPSP4 RP11-8L18.2 DHX40P1 RPL7AP28 DYDC1 DMRTC1 RPSAP70 RARS2
RP11-348H3.2 FTCDNL1 TAFA4 EIF4A2P4 AL138479.3 RPL29P14 RP11-2H8.4 MTND2P5 SLC5A7 CDH20 ISOC1 ATF4P4 SEPTIN14P8 RP1-168P16.3 NMNAT3 ZNF607 RP11-707M1.7 RP11-480I12.2 RP11-111F5.2 MICOS10P3 DRC2 AC104304.4 PPP1R36 H2BC19P NDUFAF4P3
RAET1L RP11-76H14.2 ERICH2 PTGER4P2 SUGCT RP11-548K12.6 KB-226F1.4 GID8 SLC22A4 XKR6 RP11-2J18.1 GHRH OPN1SW RP11-80H18.3 HNRNPA1P55 IFT52 TCP11X3P ZC2HC1C ALKBH1 BPIFC ZNF90P1 BRDT MEIOB SPRY3 RPL35AP3
TNNI3K SNRPGP14 RP11-495P10.10 CSNK1A1P1 DNAJC28 SFTPA1 C5orf47 BSNDP2 ZNF140 TIFA PRORSD1P CBLN4 DCP1A TERF1P5 KPNA3 HFM1 VWC2L RP11-771F20.1 RP11-730A19.5 CTD-2666L21.1 RP5-937E21.8 KRT17P6 SPATA16 ZNF823 MIPEPP3
PTGER4P3 AC107982.4 MTND2P29 C17orf100 MRPL35P2 SOHLH2 HERPUD2 LEKR1 ZNF859P PRR34 ZNF596 KRT17P7 ZNF599 GAPDHP62 ZNF792 LRRC10 RIBC1 CTC-308K20.4 TRIL WDR88 C10orf95 CFAP52 ZNF444P1 KCTD6 NTAN1P2
STX5 TAF1B CCNA1 AACSP1 RP11-1134I14.2 CNTNAP3P1 RP11-777F6.3 CAPN13 OXCT2P1 MTCO3P11 BP-2171C21.5 OR7E14P CCDC83 VPS37C PGAP4 MATCAP2 GBP7 ST3GAL3 AC025335.1 C17orf107 TRAFD1 GPR143 RP11-204M4.2 SUMO3 MFF
